Organism: Rattus norvegicus
Source: Gene Ontology annotations
Aspect: biological process
Evidence codes: ISO sequence orthology; ISS sequence or structural similarity

Genes annotated directly (1):
- Mest (mesoderm specific transcript): involved in, ISS; ISO

Further genes annotated to more specific terms (4):
Adat3, Disc1, Foxg1, Zmiz1

GO term: radial glia-guided pyramidal neuron migration
The radial migration of a pyramidal neuron along radial glial cells.
Identifier: GO:0140650
Synonyms: radial glia-dependent neuronal migration
Parent terms: is a neuron migration
Child terms with annotated genes: pyramidal neuron migration to cerebral cortex (4)
